Organism: Homo sapiens
Source: Harmonizome dataset TargetScan Predicted Nonconserved microRNA Targets
Set type: microRNA
Association: target gene-microRNA associations predicted using nonconserved miRNA seed sequences
Measurement: association by computational motif search

Genes (437):
COL9A3, STIL, PGM2L1, TFPI, SEC23B, SEH1L, P2RY14, GNPDA2, PSMC3IP, WEE1, POLR3B, CEP128, DPP8, BLID, SHISA3, SEC22A, VPS39, IARS2, BBS7, A4GNT, IGSF6, CD84, GCM2, SLC7A7, ANKRD23,
APRG1, PCDH19, COMT, EPHA10, ZNF425, SRR, KIF3B, TESMIN, CXCR1, BID, TAFA1, AGR2, ZFP64, VCF2, ARHGEF38, ACOX1, IRAG1, PRR3, KRT75, SPEN, CSTA, IFT54, CNEP1R1, ELAPOR2, GCLC,
EPB41L5, CEP68, NANOGNB, LATS1, NCAPG, LHFPL5, DCAF4L1, CCDC142, HAPLN4, ABCD3, CAPN7, NUDT4, LRTOMT, ZKSCAN3, HS3ST1, ASPHD1, CFAP410, DYNC1LI2, UBAP2, COG6, STOX1, SLC44A5, PRPF40A, ZNF510, SS18L1,
GYPE, ST7L, FMO1, ARV1, FLNB, OFD1, RACK1, PRDM1, C8orf76, AP4M1, VTI1A, KCNA1, HSD17B13, DCUN1D4, C10orf71, ZC3H13, TUFT1, F13A1, HBS1L, PANX1, NUTM1, DNMT3B, CCND3, CREG2, TMSB4Y,
PML, RBM12B, ACTL6A, FUS, CDC50A, EML6, MRPL49, FJX1, TFAP2B, FLVCR1, TPT1, SKP1, RBBP5, GDI2, RIOK3, MANSC1, FLJ44635, WNK1, RB1CC1, ZYG11B, OAS3, YPEL5, TMCC3, LPXN, STOM,
GNAT1, DCAF8, CDC45, CELF2, ZCCHC4, RCN2, OGFOD3, GUCY2C, ALPK2, RFX5, TMEM9B, ST8SIA1, CYTH4, VASH2, TSG101, POLL, RAB15, MCL1, TMEM233, BOD1L1, SLC35E1, TMEM237, FBXO15, DCHS1, MASP2,
LRRC10B, OR51E2, KLK3, DBF4, KCNE1, CTTNBP2NL, DAZAP1, TYW5, MIMS2, EPCAM, SAMD5, PCLO, SLC13A5, ZNF708, SPAST, ZFAND4, HELZ, FAM110B, HORMAD1, DNAJC13, RAX, TM9SF3, EPC2, ATXN7L1, CETN1,
COL4A4, LRRTM4, ARHGAP11A, MID1, ASCC1, LEMD3, CAPS, HMGA2, GPD2, PTPRK, FAM89A, MDM4, IQSEC1, ZNF48, RTP4, POGK, CEMIP, SLC35H1, KGD4, ZNF530, ATP2B1, COL5A2, USP18, ZNF785, MTMR7,
TSPYL6, GEMIN8, CLEC4E, FLCN, EPOR, PHLDB2, LPIN3, TLR2, SAMD8, PIK3C2B, TFAP2C, TCAIM, AKAP1, EDN3, ZNF548, PIGS, NOTCH2NLA, DAPK3, ZFP1, UTP14A, CA13, HCFC2, FLRT3, ATAD3A, AP3S2,
SYK, RPP14, CLEC2B, DNAJB14, FAM227A, BNIP3L, GRAMD2A, ZNF318, USH2A, RIGI, SACS, TSSK1B, ARPIN-AP3S2, C8orf34, SLC35F2, MEIG1, TRIM7, EGFR, ATP6V1D, RWDD3, UFD1, HLA-DPB1, NEK11, MFAP4, EIF2AK3,
NT5DC1, TMEM263, IRS2, MS4A4A, HAGH, NXPH1, LRRN3, SRSF7, WSB2, PRSS23, NSL1, SHC3, LMBRD1, SLC12A6, KIR3DS1, MTX3, VEGFB, SYNC, PABPC4L, GALR1, MBD2, SLC25A24, NCAPH, KIR3DL3, KRTAP13-1,
SLC4A1AP, RBP2, TM4SF20, SBNO1, THRB, VPS36, IL17RA, MCM9, DDX5, SNX3, REG4, KIR2DL4, SLITRK5, WDR33, ERVV-1, MED4, FBXO17, SLC24A3, AK3, BCLAF3, MRPS23, RAP1A, ARHGAP21, CCDC66, SCN11A,
ODF2L, COXFA4, UTP14C, SMIM14, PLD1, ATP2A2, ZPBP2, TRIM13, KDM5B, ARPP21, CYCS, PNRC1, EML4, CPPED1, SEPHS2, LRRTM2, SORL1, PHTF2, HAPLN1, MAP3K7CL, SLC6A6, KIR2DL2, KIR2DL3, UBXN2B, KIR2DL1,
CHL1, GYPB, KIR2DL5A, KIR2DL5B, ZNF736, PTBP2, SLC2A12, MYL1, KIR2DS4, CCNC, BCORL1, PEX5L, LRP4, ABHD17B, SDC4, ARL2BP, MED10, HEG1, NSUN2, KIR2DS5, KIR2DS2, TMEM177, NEU4, FEN1, NANOG,
KIR3DL2, KIR3DL1, ACTR3B, SYT9, DPH3, CDK6, GLUL, MBD1, MRPS16, CAMK2N2, INVS, CCL28, SERPINB13, PRRG1, TMEM50A, ABCC6, YTHDC1, PGPEP1, CDH23, MB, CSTL1, ZNF780A, SRY, ADAMTSL5, RD3,
TIAM1, SLC10A7, RHOQ, CD226, NPTX2, SLC4A4, ARL13B, DMGDH, C2orf66, RNF103, CHMP3, PDK1, JAK3, AIMP1, C12orf56, MRPS7, LSM4, YWHAB, CTSS, HS2ST1, LHFPL1, PRKAR2B, CFAP90, RNF103-CHMP3, CDC7,
NKX2-8, NR3C2, CT62, NIPAL3, EIF5, RDH12, CDK14, KRT73, TOMM40L, C5AR2, PNPT1, RFX3, CH25H, FAS, POGLUT1, DDT, FAM167A, CCR4, LRRC27, GRHL3, FAM13A, CD68, PLAGL1, STK17B, POLR1B,
NAA30, PWWP2A, HNF1B, TIPRL, TOMM20, HSPBAP1, RS1, TRAK1, CHDH, GBE1, AGAP2, STIM2

Gene set: hsa-miR-4676-5p
Link: http://www.targetscan.org/cgi-bin/targetscan/vert_70/targetscan.cgi?mirg=hsa-miR-4676-5p
